Organism: Homo sapiens
Source: miEAA, GO Annotations indirect mature

microRNAs (731):
hsa-miR-5011-3p, hsa-miR-136-5p, hsa-miR-342-5p, hsa-miR-25-3p, hsa-miR-6753-5p, hsa-miR-6131, hsa-miR-5011-5p, hsa-miR-6508-5p, hsa-miR-10a-5p, hsa-miR-3163, hsa-miR-2467-3p, hsa-miR-371b-5p, hsa-miR-6836-5p, hsa-miR-550a-5p, hsa-miR-374a-5p, hsa-miR-3074-5p, hsa-miR-4766-5p, hsa-miR-764, hsa-miR-208a-3p, hsa-miR-619-5p, hsa-miR-4478, hsa-miR-6873-5p, hsa-miR-4755-3p, hsa-miR-5698, hsa-miR-3934-5p,
hsa-miR-7109-5p, hsa-miR-936, hsa-miR-3126-5p, hsa-miR-6859-5p, hsa-miR-6715b-3p, hsa-miR-4760-3p, hsa-miR-3662, hsa-miR-7158-3p, hsa-miR-4477a, hsa-miR-6513-3p, hsa-miR-302a-3p, hsa-miR-6851-5p, hsa-miR-20a-5p, hsa-miR-6782-5p, hsa-miR-1224-3p, hsa-miR-548ae-3p, hsa-miR-3924, hsa-miR-4722-5p, hsa-miR-6884-5p, hsa-miR-3184-3p, hsa-miR-5571-5p, hsa-miR-6881-3p, hsa-miR-548h-3p, hsa-miR-93-5p, hsa-miR-369-3p,
hsa-miR-3144-5p, hsa-let-7c-3p, hsa-miR-34c-3p, hsa-miR-759, hsa-miR-196a-3p, hsa-miR-6889-3p, hsa-miR-5093, hsa-let-7a-2-3p, hsa-miR-181c-5p, hsa-miR-372-5p, hsa-miR-4496, hsa-miR-548f-3p, hsa-miR-3116, hsa-miR-939-3p, hsa-miR-6843-3p, hsa-miR-7111-5p, hsa-miR-4701-5p, hsa-miR-6873-3p, hsa-miR-195-5p, hsa-miR-6734-5p, hsa-miR-17-3p, hsa-miR-503-5p, hsa-miR-6825-5p, hsa-miR-4423-3p, hsa-miR-548o-3p,
hsa-miR-568, hsa-miR-5579-3p, hsa-miR-3124-3p, hsa-miR-520h, hsa-miR-3154, hsa-miR-6878-3p, hsa-miR-6829-5p, hsa-miR-4524a-5p, hsa-miR-152-5p, hsa-miR-5193, hsa-miR-202-5p, hsa-miR-7112-5p, hsa-miR-1914-3p, hsa-miR-6738-5p, hsa-miR-301b-5p, hsa-miR-520a-3p, hsa-miR-99a-5p, hsa-miR-532-3p, hsa-miR-4752, hsa-miR-1343-5p, hsa-miR-103a-3p, hsa-miR-1298-5p, hsa-miR-891a-3p, hsa-miR-323b-5p, hsa-miR-664b-3p,
hsa-miR-372-3p, hsa-miR-1178-5p, hsa-miR-550b-3p, hsa-miR-4667-5p, hsa-miR-24-3p, hsa-miR-1250-3p, hsa-miR-1260b, hsa-miR-6807-5p, hsa-miR-7113-3p, hsa-miR-4429, hsa-miR-1238-3p, hsa-miR-27b-3p, hsa-miR-381-3p, hsa-miR-8068, hsa-miR-505-3p, hsa-miR-181a-5p, hsa-miR-5583-3p, hsa-miR-4677-5p, hsa-miR-4319, hsa-miR-30e-3p, hsa-miR-6810-5p, hsa-miR-4427, hsa-miR-6815-5p, hsa-miR-7152-5p, hsa-miR-6808-5p,
hsa-miR-3925-5p, hsa-miR-4689, hsa-miR-6506-5p, hsa-miR-8060, hsa-miR-6892-3p, hsa-miR-656-3p, hsa-miR-371a-5p, hsa-miR-6789-5p, hsa-miR-93-3p, hsa-miR-548bb-3p, hsa-miR-1827, hsa-miR-410-5p, hsa-miR-4433a-5p, hsa-miR-7150, hsa-miR-545-3p, hsa-miR-5680, hsa-miR-4326, hsa-miR-218-5p, hsa-miR-6765-3p, hsa-miR-222-3p, hsa-miR-7976, hsa-miR-6838-5p, hsa-miR-5002-5p, hsa-miR-4687-5p, hsa-miR-570-3p,
hsa-miR-4697-5p, hsa-miR-3125, hsa-miR-6758-5p, hsa-miR-1228-3p, hsa-miR-34a-5p, hsa-miR-4652-5p, hsa-miR-6764-5p, hsa-miR-520d-3p, hsa-miR-4276, hsa-miR-1285-3p, hsa-miR-4804-3p, hsa-miR-6844, hsa-miR-4704-5p, hsa-miR-488-3p, hsa-miR-744-5p, hsa-miR-4742-3p, hsa-miR-4524b-5p, hsa-miR-328-5p, hsa-miR-187-5p, hsa-miR-4680-5p, hsa-miR-490-3p, hsa-miR-873-3p, hsa-miR-7845-5p, hsa-miR-1237-5p, hsa-miR-423-5p,
hsa-miR-107, hsa-miR-3187-3p, hsa-miR-6865-5p, hsa-miR-660-5p, hsa-miR-3152-3p, hsa-miR-4536-5p, hsa-miR-6857-5p, hsa-miR-361-5p, hsa-miR-19a-3p, hsa-miR-3190-3p, hsa-miR-29b-3p, hsa-miR-6796-3p, hsa-miR-299-3p, hsa-miR-29c-3p, hsa-miR-491-5p, hsa-miR-6805-5p, hsa-miR-4252, hsa-miR-590-3p, hsa-miR-646, hsa-miR-23a-3p, hsa-miR-10b-5p, hsa-miR-342-3p, hsa-miR-1207-5p, hsa-miR-6778-3p, hsa-miR-383-3p,
hsa-miR-18a-3p, hsa-miR-6809-5p, hsa-miR-8065, hsa-miR-1243, hsa-miR-548n, hsa-miR-19b-3p, hsa-miR-203a-3p, hsa-miR-4680-3p, hsa-miR-4720-3p, hsa-miR-6835-3p, hsa-miR-3120-5p, hsa-miR-4290, hsa-miR-939-5p, hsa-miR-6849-3p, hsa-miR-6848-3p, hsa-miR-206, hsa-miR-888-5p, hsa-miR-3617-5p, hsa-miR-377-5p, hsa-miR-203b-3p, hsa-miR-6798-5p, hsa-miR-6875-3p, hsa-miR-302c-3p, hsa-miR-8079, hsa-miR-6885-5p,
hsa-miR-6081, hsa-miR-181d-5p, hsa-miR-3184-5p, hsa-miR-3914, hsa-miR-4795-5p, hsa-miR-6885-3p, hsa-miR-193b-3p, hsa-miR-124-3p, hsa-miR-424-5p, hsa-miR-548as-3p, hsa-miR-3613-3p, hsa-miR-6797-3p, hsa-miR-4731-5p, hsa-miR-361-3p, hsa-miR-6875-5p, hsa-miR-320d, hsa-miR-769-5p, hsa-miR-4488, hsa-miR-20b-5p, hsa-miR-549a-3p, hsa-miR-4433b-5p, hsa-miR-5189-5p, hsa-miR-6850-3p, hsa-miR-130b-5p, hsa-miR-30a-3p,
hsa-miR-7111-3p, hsa-miR-493-5p, hsa-miR-561-3p, hsa-miR-6892-5p, hsa-miR-335-3p, hsa-miR-3663-5p, hsa-miR-3689b-5p, hsa-miR-95-5p, hsa-miR-183-5p, hsa-miR-6860, hsa-miR-146a-3p, hsa-miR-128-3p, hsa-miR-4282, hsa-miR-554, hsa-miR-7156-5p, hsa-miR-670-3p, hsa-miR-3609, hsa-miR-769-3p, hsa-miR-5194, hsa-miR-548v, hsa-miR-3916, hsa-miR-320c, hsa-miR-4724-3p, hsa-miR-5580-3p, hsa-miR-4495,
hsa-miR-6856-5p, hsa-miR-4796-3p, hsa-miR-494-5p, hsa-miR-1245b-3p, hsa-miR-4777-3p, hsa-miR-4711-3p, hsa-miR-27a-3p, hsa-miR-4289, hsa-let-7a-5p, hsa-miR-30b-5p, hsa-miR-125b-5p, hsa-miR-629-3p, hsa-miR-324-3p, hsa-miR-548s, hsa-miR-4753-3p, hsa-miR-6834-5p, hsa-miR-6086, hsa-miR-24-1-5p, hsa-miR-512-3p, hsa-miR-100-3p, hsa-miR-125a-5p, hsa-miR-655-5p, hsa-miR-26b-5p, hsa-miR-4716-3p, hsa-miR-1206,
hsa-miR-96-3p, hsa-miR-216b-3p, hsa-miR-760, hsa-miR-197-3p, hsa-miR-4512, hsa-miR-1226-5p, hsa-miR-617, hsa-miR-6124, hsa-miR-1-3p, hsa-miR-4272, hsa-miR-548e-3p, hsa-miR-106a-5p, hsa-miR-548ah-5p, hsa-miR-5589-5p, hsa-miR-6165, hsa-miR-4316, hsa-miR-6870-5p, hsa-miR-548j-3p, hsa-miR-573, hsa-miR-6794-5p, hsa-miR-653-5p, hsa-miR-1277-5p, hsa-miR-6756-5p, hsa-miR-6515-3p, hsa-miR-1205,
hsa-miR-5585-5p, hsa-miR-550a-3-5p, hsa-miR-3654, hsa-miR-6749-3p, hsa-miR-4435, hsa-miR-615-3p, hsa-miR-340-5p, hsa-miR-17-5p, hsa-miR-4662b, hsa-miR-215-5p, hsa-miR-302e, hsa-miR-466, hsa-miR-4789-3p, hsa-miR-548a-3p, hsa-miR-7155-3p, hsa-miR-191-5p, hsa-miR-3160-3p, hsa-miR-6132, hsa-miR-548e-5p, hsa-miR-4778-5p, hsa-miR-548am-3p, hsa-miR-106a-3p, hsa-miR-4284, hsa-miR-1468-3p, hsa-miR-425-5p,
hsa-miR-1245a, hsa-miR-1257, hsa-miR-497-5p, hsa-miR-378a-5p, hsa-miR-6853-3p, hsa-miR-199a-5p, hsa-miR-21-5p, hsa-miR-4635, hsa-miR-4262, hsa-miR-548at-5p, hsa-miR-548aj-3p, hsa-miR-520g-3p, hsa-miR-2276-5p, hsa-miR-4802-5p, hsa-miR-520b-3p, hsa-miR-7106-5p, hsa-miR-4422, hsa-miR-4757-5p, hsa-miR-1284, hsa-miR-4450, hsa-miR-4490, hsa-miR-376b-5p, hsa-miR-140-5p, hsa-miR-92a-3p, hsa-miR-3150b-3p,
hsa-miR-499a-5p, hsa-miR-3129-3p, hsa-miR-376c-5p, hsa-miR-149-5p, hsa-miR-944, hsa-miR-129-1-3p, hsa-miR-337-3p, hsa-miR-8066, hsa-miR-26a-5p, hsa-miR-1185-5p, hsa-miR-4446-3p, hsa-miR-6809-3p, hsa-miR-1227-3p, hsa-miR-877-3p, hsa-miR-301a-5p, hsa-miR-1323, hsa-miR-145-5p, hsa-miR-302b-3p, hsa-miR-1303, hsa-miR-4438, hsa-miR-548az-3p, hsa-miR-520e-3p, hsa-miR-3622a-5p, hsa-miR-192-5p, hsa-miR-497-3p,
hsa-miR-661, hsa-miR-665, hsa-miR-3189-5p, hsa-let-7g-3p, hsa-miR-548p, hsa-miR-5197-5p, hsa-miR-4446-5p, hsa-miR-5582-5p, hsa-miR-4451, hsa-miR-4524b-3p, hsa-miR-4325, hsa-miR-455-3p, hsa-miR-670-5p, hsa-miR-3115, hsa-miR-1294, hsa-miR-7160-5p, hsa-miR-4440, hsa-miR-96-5p, hsa-miR-3065-5p, hsa-miR-5089-5p, hsa-let-7b-3p, hsa-miR-5582-3p, hsa-miR-579-3p, hsa-miR-6744-3p, hsa-miR-452-3p,
hsa-miR-4781-3p, hsa-miR-6888-3p, hsa-miR-374c-5p, hsa-miR-1324, hsa-miR-588, hsa-miR-6076, hsa-miR-4667-3p, hsa-miR-30a-5p, hsa-miR-4723-5p, hsa-miR-4686, hsa-let-7b-5p, hsa-miR-6779-3p, hsa-miR-2117, hsa-miR-484, hsa-miR-4687-3p, hsa-miR-596, hsa-miR-655-3p, hsa-miR-4700-5p, hsa-miR-345-5p, hsa-miR-99a-3p, hsa-miR-375-3p, hsa-miR-3689a-5p, hsa-miR-4653-3p, hsa-miR-4666b, hsa-miR-4999-3p,
hsa-miR-4761-5p, hsa-miR-6739-3p, hsa-miR-3166, hsa-miR-92b-5p, hsa-miR-548x-3p, hsa-miR-7156-3p, hsa-miR-641, hsa-miR-4426, hsa-miR-548m, hsa-miR-4732-3p, hsa-miR-3937, hsa-miR-4653-5p, hsa-miR-150-5p, hsa-miR-186-5p, hsa-miR-3921, hsa-miR-3689f, hsa-miR-3611, hsa-miR-4643, hsa-miR-544a, hsa-miR-548ah-3p, hsa-miR-3674, hsa-miR-411-5p, hsa-miR-875-5p, hsa-miR-423-3p, hsa-miR-4661-5p,
hsa-miR-550b-2-5p, hsa-miR-1203, hsa-miR-6783-3p, hsa-miR-3941, hsa-miR-4797-5p, hsa-miR-1279, hsa-miR-4736, hsa-miR-6766-5p, hsa-miR-1913, hsa-miR-151a-3p, hsa-miR-613, hsa-miR-5047, hsa-miR-212-5p, hsa-miR-6740-3p, hsa-miR-5700, hsa-miR-148a-3p, hsa-miR-3200-3p, hsa-miR-3143, hsa-miR-4278, hsa-miR-4328, hsa-miR-190a-3p, hsa-miR-5692a, hsa-miR-455-5p, hsa-miR-4699-5p, hsa-miR-5190,
hsa-miR-548ac, hsa-miR-6824-5p, hsa-miR-23b-3p, hsa-miR-421, hsa-miR-7851-3p, hsa-miR-592, hsa-miR-486-3p, hsa-miR-5007-3p, hsa-miR-3191-5p, hsa-miR-296-3p, hsa-miR-6833-5p, hsa-miR-7110-3p, hsa-miR-1271-3p, hsa-miR-3664-5p, hsa-miR-6504-3p, hsa-miR-142-5p, hsa-miR-548ar-3p, hsa-miR-493-3p, hsa-miR-106b-3p, hsa-miR-3158-5p, hsa-miR-6877-3p, hsa-miR-6866-5p, hsa-miR-562, hsa-miR-520c-3p, hsa-miR-4726-3p,
hsa-miR-580-5p, hsa-miR-3688-5p, hsa-miR-1247-5p, hsa-miR-3689e, hsa-miR-526b-3p, hsa-miR-212-3p, hsa-miR-9-3p, hsa-miR-3123, hsa-miR-3191-3p, hsa-miR-3689d, hsa-miR-642a-5p, hsa-miR-616-5p, hsa-miR-7-5p, hsa-let-7f-1-3p, hsa-miR-1304-5p, hsa-miR-182-5p, hsa-miR-1915-3p, hsa-miR-608, hsa-miR-141-3p, hsa-miR-1252-5p, hsa-miR-3136-3p, hsa-miR-137-3p, hsa-miR-129-2-3p, hsa-miR-651-5p, hsa-miR-7108-5p,
hsa-miR-98-5p, hsa-miR-5583-5p, hsa-miR-548d-3p, hsa-miR-5004-5p, hsa-miR-488-5p, hsa-miR-4279, hsa-miR-6821-3p, hsa-miR-548aq-3p, hsa-miR-410-3p, hsa-miR-6755-3p, hsa-miR-935, hsa-miR-511-5p, hsa-miR-6770-3p, hsa-miR-1297, hsa-miR-8063, hsa-miR-6895-3p, hsa-miR-125a-3p, hsa-miR-4467, hsa-miR-606, hsa-miR-485-5p, hsa-miR-144-3p, hsa-miR-4257, hsa-miR-6830-3p, hsa-miR-5699-5p, hsa-miR-106b-5p,
hsa-miR-3187-5p, hsa-miR-4716-5p, hsa-miR-6780a-3p, hsa-miR-6823-5p, hsa-miR-7159-5p, hsa-miR-7850-5p, hsa-miR-1224-5p, hsa-miR-15b-5p, hsa-miR-6858-5p, hsa-miR-15a-5p, hsa-miR-6790-3p, hsa-miR-320a-3p, hsa-miR-302b-5p, hsa-miR-644a, hsa-miR-208b-3p, hsa-miR-4768-3p, hsa-miR-210-5p, hsa-miR-6721-5p, hsa-miR-6867-5p, hsa-miR-7849-3p, hsa-let-7e-5p, hsa-miR-4302, hsa-miR-3973, hsa-miR-4666a-3p, hsa-miR-433-5p,
hsa-miR-6864-3p, hsa-miR-320b, hsa-miR-221-3p, hsa-miR-8089, hsa-miR-7856-5p, hsa-miR-4465, hsa-miR-1343-3p, hsa-miR-1184, hsa-miR-6505-3p, hsa-miR-5586-3p, hsa-miR-376a-2-5p, hsa-miR-3678-3p, hsa-miR-612, hsa-miR-4666a-5p, hsa-miR-340-3p, hsa-miR-548z, hsa-miR-196a-5p, hsa-miR-32-5p, hsa-miR-181b-5p, hsa-miR-3613-5p, hsa-miR-874-5p, hsa-let-7c-5p, hsa-miR-590-5p, hsa-miR-548c-3p, hsa-miR-92b-3p,
hsa-miR-6089, hsa-miR-3929, hsa-miR-3120-3p, hsa-miR-6813-3p, hsa-miR-4477b, hsa-miR-382-5p, hsa-miR-4659b-3p, hsa-miR-520f-3p, hsa-miR-155-5p, hsa-miR-92a-2-5p, hsa-miR-302d-5p, hsa-miR-1273h-3p, hsa-miR-4649-3p, hsa-miR-627-3p, hsa-miR-3978, hsa-miR-4765, hsa-miR-4659a-3p, hsa-miR-363-3p, hsa-miR-3671, hsa-miR-99b-3p, hsa-miR-542-3p, hsa-miR-5696, hsa-miR-5187-3p, hsa-miR-196b-3p, hsa-miR-30c-5p,
hsa-miR-3672, hsa-miR-4436b-5p, hsa-miR-1253, hsa-miR-7703, hsa-miR-367-3p, hsa-miR-132-3p, hsa-miR-3679-5p, hsa-miR-302c-5p, hsa-miR-7977, hsa-miR-5590-3p, hsa-miR-765, hsa-let-7a-3p, hsa-miR-3681-3p, hsa-miR-511-3p, hsa-miR-8067, hsa-miR-519d-3p, hsa-miR-624-3p, hsa-miR-4273, hsa-miR-373-3p, hsa-miR-30d-3p, hsa-miR-300, hsa-miR-7844-5p, hsa-miR-4469, hsa-miR-6771-3p, hsa-miR-1301-3p,
hsa-miR-3616-5p, hsa-miR-4304, hsa-miR-4522, hsa-miR-6787-3p, hsa-miR-3686, hsa-miR-6776-3p, hsa-miR-4763-3p, hsa-let-7f-5p, hsa-miR-8062, hsa-miR-4470, hsa-miR-98-3p, hsa-miR-873-5p, hsa-miR-1180-3p, hsa-miR-186-3p, hsa-miR-29a-3p, hsa-miR-653-3p, hsa-miR-548l, hsa-miR-30e-5p, hsa-miR-216a-3p, hsa-miR-30d-5p, hsa-miR-199b-5p, hsa-miR-129-5p, hsa-miR-16-1-3p, hsa-miR-3908, hsa-miR-5008-5p,
hsa-miR-877-5p, hsa-miR-373-5p, hsa-miR-505-5p, hsa-miR-331-3p, hsa-miR-4651, hsa-miR-3691-3p, hsa-miR-24-2-5p, hsa-miR-3605-5p, hsa-miR-2054, hsa-miR-4751, hsa-miR-543, hsa-miR-3915, hsa-miR-6077, hsa-miR-345-3p, hsa-miR-302d-3p, hsa-miR-16-5p, hsa-miR-758-3p, hsa-miR-4758-3p, hsa-miR-4698, hsa-miR-940, hsa-miR-1226-3p, hsa-miR-6893-5p, hsa-miR-4647, hsa-miR-4646-3p, hsa-miR-4784,
hsa-miR-7151-3p, hsa-miR-6819-3p, hsa-miR-6817-3p, hsa-miR-4672, hsa-miR-640, hsa-miR-4474-3p

microRNA set: translational initiation (GO:0006413)
